Early Hepatocellular Carcinoma
Homo sapiens, DisGeNET, all sources

UMLS: C3273019
Class: Neoplastic Process

Score below 0.1, mostly text-mined (20):
- AFP (alpha fetoprotein)
- BSG (basigin (Ok blood group))
- CCNA2 (cyclin A2)
- F2 (coagulation factor II, thrombin)
- GPC3 (glypican 3)
- HP (haptoglobin)
- HSPA4 (heat shock protein family A (Hsp70) member 4)
- IGF1 (insulin like growth factor 1)
- LMNB1 (lamin B1)
- MMP1 (matrix metallopeptidase 1)
- PCDH9 (protocadherin 9)
- PTPN11 (protein tyrosine phosphatase non-receptor type 11)
- SRD5A2 (steroid 5 alpha-reductase 2)
- VIM (vimentin)
- MELK (maternal embryonic leucine zipper kinase)
- BASP1 (brain abundant membrane attached signal protein 1)
- SMUG1 (single-strand-selective monofunctional uracil-DNA glycosylase 1)
- AKR1B10 (aldo-keto reductase family 1 member B10)
- VTCN1 (V-set domain containing T cell activation inhibitor 1)
- MIR34A (microRNA 34a)
